Disease: atrioventricular septal defect
Species: Caenorhabditis elegans
Database: Alliance of Genome Resources disease annotations
Description: A congenital heart septal defect characterized by an abnormal or inadequate fusion of the superior and inferior endocardial cushions with the mid portion of the atrial septum and the muscular portion of the ventricular septum, thus allowing extra blood to circulate the lungs.
Identifier: DOID:0050651
Synonyms: Atrioventricular Canal Defect; AVCD; AVC defect; AVSD; ECD; endocardial cushion defect
Parent terms: is a ventricular septal defect; is a atrial heart septal defect
Evidence codes: IEA electronic annotation

Associated genes (7):
- crld-1 (Protein disulfide isomerase crld-1): implicated via orthology, IEA based on CRELD1 (Hsa)
- dbl-1 (Protein dbl-1): implicated via orthology, IEA based on Bmp4 (Mmu)
- elt-1 (GATA-type domain-containing protein;Transcription factor elt-1): implicated via orthology, IEA based on GATA4 (Hsa), GATA6 (Hsa)
- mks-1 (MecKel-Gruber Syndrome (MKS) homolog): implicated via orthology, IEA based on Mks1 (Mmu)
- nhr-2 (Nuclear hormone receptor family member nhr-2): implicated via orthology, IEA based on Nr1d2 (Mmu)
- osm-1 (Intraflagellar transport protein osm-1): implicated via orthology, IEA based on Ift172 (Mmu)
- sex-1 (Steroid hormone receptor family member cnr14): implicated via orthology, IEA based on Nr1d2 (Mmu)
